Organism: Mus musculus
Source: Gene Ontology annotations
Aspect: biological process
Evidence codes: IEA electronic annotation; IMP mutant phenotype; ISO sequence orthology; ISS sequence or structural similarity

Genes annotated directly (6):
- Afdn (afadin, adherens junction formation factor): involved in, IMP (has input Ctnnd1; has end location cell-cell junction) PMID:23990464; IMP (has input Plekha7; has end location cell-cell junction) PMID:23990464; IMP (has target end location cell-cell junction; has input Cdh1) PMID:23990464
- Gorasp1 (golgi reassembly stacking protein 1): involved in, ISS; IEA; ISO
- Gorasp2 (golgi reassembly stacking protein 2): involved in, ISS; IEA; ISO
- Nectin3 (nectin cell adhesion molecule 3): involved in, IMP (has target end location cell-cell junction; has input Afdn; has target end location cell-cell junction; has input Plekha7) PMID:23990464
- Rdx (radixin): involved in, ISO; IEA
- Snx27 (sorting nexin family member 27): involved in, ISO

Further genes annotated to more specific terms (56):
- Akt1 (Akt serine/threonine kinase 1)
- Amn (amnionless)
- Ank3 (ankyrin 3, epithelial)
- Arfrp1 (ARF related protein 1)
- Arl6 (ADP-ribosylation factor-like 6)
- Atp6ap1 (ATPase, H+ transporting, lysosomal accessory protein 1)
- Bbs1 (Bardet-Biedl syndrome 1)
- Bbs2 (Bardet-Biedl syndrome 2)
- Blzf1 (basic leucine zipper nuclear factor 1)
- Gga1 (golgi associated, gamma adaptin ear containing, ARF binding protein 1)
- Gga2 (golgi associated, gamma adaptin ear containing, ARF binding protein 2)
- Gga3 (golgi associated, gamma adaptin ear containing, ARF binding protein 3)
- Golga4 (golgin A4)
- Golga7 (golgin A7)
- Golph3 (golgi phosphoprotein 3)
- Golph3l (golgi phosphoprotein 3-like)
- Grip1 (glutamate receptor interacting protein 1)
- Grip2 (glutamate receptor interacting protein 2)
- Kif13a (kinesin family member 13A)
- Krt18 (keratin 18)
- Lpar1 (lysophosphatidic acid receptor 1)
- Lrrc7 (leucine rich repeat containing 7)
- Macf1 (microtubule-actin crosslinking factor 1)
- Mfsd8 (major facilitator superfamily domain containing 8)
- Myo5b (myosin VB)
- Nsf (N-ethylmaleimide sensitive fusion protein)
- Nsg1 (neuron specific gene family member 1)
- Optn (optineurin)
- Phaf1 (phagosome assembly factor 1)
- Prepl (prolyl endopeptidase-like)
- Rab10 (RAB10, member RAS oncogene family)
- Rab11a (RAB11A, member RAS oncogene family)
- Rab11fip3 (RAB11 family interacting protein 3 (class II))
- Rab26 (RAB26, member RAS oncogene family)
- Rab31 (RAB31, member RAS oncogene family)
- Rab34 (RAB34, member RAS oncogene family)
- Rab7 (RAB7, member RAS oncogene family)
- Rab8a (RAB8A, member RAS oncogene family)
- Rilpl1 (Rab interacting lysosomal protein-like 1)
- Rilpl2 (Rab interacting lysosomal protein-like 2)
- Scarb2 (scavenger receptor class B, member 2)
- Scrib (scribbled planar cell polarity)
- Snap23 (synaptosomal-associated protein 23)
- Sorl1 (sortilin-related receptor, LDLR class A repeats-containing)
- Sptbn1 (spectrin beta, non-erythrocytic 1)
- Stx11 (syntaxin 11)
- Sys1 (SYS1 Golgi-localized integral membrane protein homolog (S. cerevisiae))
- Trarg1 (trafficking regulator of GLUT4 (SLC2A4) 1)
- Vamp2 (vesicle-associated membrane protein 2)
- Vamp3 (vesicle-associated membrane protein 3)
- Vamp4 (vesicle-associated membrane protein 4)
- Vamp5 (vesicle-associated membrane protein 5)
- Vamp7 (vesicle-associated membrane protein 7)
- Vps35 (VPS35 retromer complex component)
- Washc1 (WASH complex subunit 1)
- Wdr44 (WD repeat domain 44)

GO term: establishment of protein localization to plasma membrane
The directed movement of a protein to a specific location in a plasma membrane.
Identifier: GO:0061951
Parent terms: is a establishment of protein localization to membrane
Child terms with annotated genes: Golgi to plasma membrane protein transport (36); endosome to plasma membrane protein transport (20); protein transport from ciliary membrane to plasma membrane (3)
